# B cells, Retina

Organism: Homo sapiens
Source: singleCellBase
Tissue: Retina

Markers, PMID 31712411 (2):
PTPRC, CD79A

Papers: Single-cell transcriptomics of the Human retinal pigment epithelium and choroid in health and macular degeneration
